# abscission (GO:0009838)

Organism: Drosophila melanogaster
Source: FlyEnrichr library GO Biological Process GeneRIF Predicted zscore
Set type: genes predicted for the term from their co-expression with genes already linked to it

Genes (79):
- AlaRS (Alanyl-tRNA synthetase)
- Iswi (Imitation SWI)
- zfh1 (Zn finger homeodomain 1)
- pav (pavarotti)
- drk (downstream of receptor kinase)
- spi (spitz)
- Strica (Ser/Thr-rich caspase)
- mbf1 (multiprotein bridging factor 1)
- Jra (Jun-related antigen)
- AGO2 (Argonaute 2)
- egr (eiger)
- Tbce (Tubulin-binding cofactor E)
- Cyfip (Cytoplasmic FMR1 interacting protein)
- fs(1)Yb (female sterile (1) Yb)
- brn (brainiac)
- Gp93 (Glycoprotein 93)
- Nup214 (Nucleoporin 214kD)
- Rac1 (Rac1)
- Pngl (PNGase-like)
- gammaCOP (Coat Protein (coatomer) gamma)
- CtsL1 (Cathepsin L1)
- SMC1 (Structural maintenance of chromosomes 1)
- Txl (Thioredoxin-like)
- Akap200 (A kinase anchor protein 200)
- ball (ballchen)
- Moe (Moesin)
- BubR1 (Bub1-related kinase)
- Klp61F (Kinesin-like protein at 61F)
- CycY (Cyclin Y)
- Pak3 (Pak3)
- Arp3 (Actin-related protein 3)
- blanks (blanks)
- yata (yata)
- sqh (spaghetti squash)
- cpa (capping protein alpha)
- emb (embargoed)
- Nsun2 (NOP2-Sun domain family, member 2)
- Swip-1 (Swiprosin-1)
- Vang (Van Gogh)
- Manf (Mesencephalic astrocyte-derived neurotrophic factor)
- Cdc42 (Cell division cycle 42)
- aop (anterior open)
- loco (locomotion defects)
- PPO3 (Prophenoloxidase 3)
- ncd (non-claret disjunctional)
- Hem (HEM-protein)
- eEF1gamma (eukaryotic translation elongation factor 1 gamma)
- RNaseZ (Ribonuclease Z)
- Arf1 (ADP ribosylation factor 1)
- Sec6 (Secretory 6)
- cpb (capping protein beta)
- Ge-1 (Ge-1)
- MAPk-Ak2 (MAP kinase activated protein-kinase-2)
- PCNA (Proliferating cell nuclear antigen)
- Septin2 (Septin 2)
- mst (misato)
- Rip11 (Rab11 interacting protein)
- Rab35 (Rab35)
- Cul4 (Cullin 4)
- EndoGI (Endonuclease G inhibitor)
- TER94 (Transitional endoplasmic reticulum 94)
- IntS14 (Integrator 14)
- CaBP1 (calcium-binding protein 1)
- CG3251 (uncharacterized protein)
- Rae1 (Rae1)
- scra (scraps)
- Gcn5 (Gcn5 acetyltransferase)
- Act42A (Actin 42A)
- step (steppke)
- koi (klaroid)
- Rala (Ras-like protein A)
- tsr (twinstar)
- scf (supercoiling factor)
- Rab11 (Rab11)
- dos (daughter of sevenless)
- Dark (Death-associated APAF1-related killer)
- RhoGAP18B (Rho GTPase activating protein at 18B)
- ena (enabled)
- Eb1 (Eb1)
